# GO0045429 positive regulation of nitric oxide biosynthetic process

Organism: Rattus norvegicus
Source: miEAA, miRWalk GO mature

microRNAs (1):
- rno-miR-145-5p
